serotonin-gated monoatomic cation channel activity
Homo sapiens, Harmonizome dataset GO Molecular Function Annotations 2025

Link: http://amigo.geneontology.org/amigo/term/GO:0022850
Set type: molecular function
Association: gene-molecular function associations from curated gene annotations
Measurement: association by literature curation

Genes (7):
HTR3B, HTR3E, HTR3A, HTR3C, HTR3D, CHRNA10, CHRNA9
